# FMN binding

Organism: Gallus gallus
Source: Gene Ontology annotations
Aspect: molecular function
Evidence codes: IBA biological aspect of ancestor; IEA electronic annotation

Binding to flavin mono nucleotide. Flavin mono nucleotide (FMN) is the coenzyme or the prosthetic group of various flavoprotein oxidoreductase enzymes.

Genes annotated directly (1):
- PPCDC (phosphopantothenoylcysteine decarboxylase): enables, IBA; IEA

Genes annotated directly: enables, IEA; IBA (4):
NDOR1, NOS2, MTRR, NOS1

Genes annotated directly: enables, IEA (8):
- HAO1 (hydroxyacid oxidase 1)
- HAO2 (hydroxyacid oxidase 2)
- IYD (iodotyrosine deiodinase)
- NDUFV1 (NADH:ubiquinone oxidoreductase core subunit V1)
- NOS3 (nitric oxide synthase 3)
- PNPO (pyridoxamine 5'-phosphate oxidase)
- POR (cytochrome p450 oxidoreductase)
- TYW1 (tRNA-yW synthesizing protein 1 homolog)

Identifier: GO:0010181
Synonyms: flavin mononucleotide binding
Parent terms: is a ribonucleotide binding; is a anion binding
